Organism: Arabidopsis thaliana
Source: AGRIS AtRegNet (part 2 of 3)

DAP-seq targets, PMID 27203113, continued:
RBL4, RABG3c, ELF5A-1, 3BETAHSD/D1, AT2G17540, AT5G04060, SHD, AT2G26692, AT1G02210, AT3G07310, AT5G19540, NF-YB10, AT2G40630, AT5G20290, AT4G34975, VAMP728, iqd9, AT5G35420, AT3G28611, PGRL1B, AT3G26805, AT1G67325, AT5G55350, AT1G17300, NRT1.5,
TBL2, RGP5, AT1G23150, XT1, DELTA-OAT, VIP1, AT2G16140, CYP94B2, AT5G19175, GL3, AT5G32470, AT1G26916, AT3G42656, AT1G14600, MAN1, POK2, RAP2.2, AT5G12450, AT1G12080, AT5G64816, AT1G31050, AT3G44690, AT3G61825, AT3G51057, PEP,
CB5-D, AT1G54880, WRKY57, AT1G03070, GRIK1, LRX1, AT2G30940, NAC101, WRKY69, AT3G57072, TDP1, AT1G56700, AT2G05760, AT4G31810, AT5G24080, GSTU26, AT5G24050, CLPR4, AT5G40810, AT1G31670, AT4G09190, AT2G02640, AT2G34835, AT2G04395, MBD1,
COL1, HWI1, PTAC6, CK1, AT4G21450, ANAC087, PIL6, ZTL, SAD1, AT5G17460, PROT1, AT1G68470, COBL2, CNGC17, DPA, CNX5, NRAMP3, AT3G26486, bZIP75, AT1G27200, SUA, GRI, AT5G01380, BG3, AT3G49220,
AT4G00300, AT1G20890, AT2G47870, MIR390a, LCR10, WRKY39, AT1G18191, AT3G09800, NAP, PIL1, AT1G29220, AT3G03773, AT2G16690, AT3G12190, AT1G12380, scpl44, AT1G49940, ABCC3, ABIL3, MLP31, MYB37, MYB69, AT2G07230, SDG4, AT2G36440,
AT5G62360, RLK1, AT3G28650, SPL2, SWEET12, AT3G04200, AT4G29710, LAS, RCA, MPK18, AT5G49540, AT5G56200, AT1G74640, AT4G10650, AT2G33430, AT1G06760, RXF26, NAC046, FUS3, AT1G77640, AT4G26370, TIP, AT5G39245, AT2G45530, AT1G10705,
GLT1, AT4G08280, AT1G45230, NRT2.3, AT5G35601, AT2G47880, AT1G22120, PHB, AT4G18260, GSTU11, AT5G54585, AT1G32420, AT4G32590, AT2G24230, HRD, AT5G05840, GASA6, FMO GS-OX3, RALFL29, AT5G16280, AT4G10210, AT2G36160, AT3G18960, bZIP5, AT2G33707,
AT1G50290, PAO4, AT1G64540, AT1G29060, AT5G61660, EXO70D1, GC4, EMB1691, AT1G05150, AT3G43425, ETO1, AT3G31430, AT2G25185, AT4G16710, PEL3, SCL14, AT5G50120, HAOX2, AT1G31920, AT5G18650, AT2G29220, AT4G36988, ATP-PRT1, AT5G38700, bZIP2,
AT1G64340, OTS2, AT2G34510, AT5G16740, AT3G02500, AT5G65400, AT5G40348, AT5G10800, AT3G53590, AT1G12870, AT1G21080, AT1G77830, AT3G15240, BHLH32, AGL41, AT2G25970, HTB9, AT3G48550, AT2G40120, AT4G01110, AT3G27500, scpl30, HST, APL4, AT3G21770,
AT5G49140, RAN4, AT3G13660, AT3G28580, AT2G18240, AT4G37235, CBSX5, AT5G23650, AT3G27090, AT4G30030, GA2, AT5G37910, AT3G10116, AT3G50680, VIP3, AT1G30130, AT1G26470, AT3G18430, AT2G24400, AT4G24050, AT5G62800, AT5G47920, AT1G05250, AT5G25625, CIPK9,
ARI10, AT2G40233, POB1, AT4G26480, AT3G45810, AT1G60590, AT3G44935, NAC032, AT5G63168, BOB1, KIPK, AT1G27220, AT4G25040, AT1G69590, AGL33, SKS2, AT5G53815, AT5G09280, AT5G31821, AT4G10080, AT1G59660, DIN2, XIH, AT1G55690, AT1G12630,
USPL1, ADK, AT1G74270, AT5G63100, PIF3, AT4G35220, AT5G40316, AT2G46890, PME3, GLP4, FEZ, PAP25, AGO4, AT2G37230, AT4G24970, AT3G44280, EXO70B1, AT4G32990, HY2, AT4G03010, AT3G46385, AT5G01210, CSLD4, J3, AT3G30520,
AT3G15670, SSI2, PUB9, AT4G08450, AT3G11100, AT2G44500, TMO6, AT1G77820, AT2G01410, IRE1A, CRU3, GAMMA-H2AX, GA3OX2, AT2G32820, ALL1, CYP714A1, PHO1;H1, AT1G19900, NTT1, CalS7, AT2G44735, AT1G75550, AT1G44790, GPAT9, AT1G05870,
AT3G29572, AT4G19160, AT2G28510, AT4G12140, AT4G15056, RSH2, AT2G30560, AT5G46780, NGA2, AT2G21430, AT1G67590, AT3G05640, AT2G05970, SEC61 BETA, CYCT1;1, emb2742, RVE1, AT3G05155, AT3G19550, AT1G61350, MC8, AT2G40980, JAZ1, AT3G50845, VIP4,
TOC64-III, AT3G30391, CYP707A3, AT1G30800, AT2G30120, AT5G45640, AT3G03360, AT2G22200, AT5G40340, SKP2B, AT5G08565, AT1G51980, AT5G49120, AT3G27210, AT3G25240, AT1G03820, AT5G17410, AT5G38200, CDL1, AT3G05160, AT5G56865, RHD6, AT4G29905, AT1G10740, ADF3,
PPC2, AT2G36950, AT5G24650, ARR6, AT3G57020, AT4G34670, DL1C, AT4G16260, AT5G61345, AT2G28540, CHX16, AT4G26483, YAB2, RABG1, AT5G05657, SHOT1, AT1G33230, BCB, TPS13, AT1G51290, AT2G27660, AT3G18145, AT5G59480, AT2G04110, RING1B,
AT2G15000, AT4G22870, AT5G28700, AT5G28885, AT4G27120, CRF1, AT3G23171, AT5G26130, AT1G12530, AT1G56120, AT5G19030, AT5G45460, SRD2, NOL, NOV, AT1G28250, LECRKA4.2, GH3.1, AT5G09975, ETR1, AT4G30410, BRCA1, AT5G44060, AT5G18250, ATMAP65-6,
AT2G26695, RBOH F, AT5G22400, AT1G10657, AT5G24500, AT1G24620, AT1G69570, UBC10, ARR9, AT2G07540, AT4G21910, AT1G27213, AT1G43765, AT3G13740, AT3G22970, AT1G23160, AT2G18150, ACP5, TLP4, RPT2, HAT3, ERF15, FHY1, HCF106, AT1G04625,
AT1G53633, AT2G07320, AT4G32020, AP4.3A, AT5G07685, AT3G24670, ATRER1C1, ECT6, AT4G08910, AT1G06360, AT5G25265, COL4, CYP71B9, AT3G25716, AT2G41910, AT4G35030, AT5G44040, YUC2, AT1G55045, AATP1, AGL62, AT5G42660, AT2G15170, AT4G26380, PHO2,
AT5G61280, AT1G59910, AT5G06125, AT5G04780, AT4G10950, PSD3, PCN, AT2G13335, MYB79, AT4G08860, OFP15, AT1G30660, GMD1, AT3G61680, AT3G03880, AT5G55650, LBD26, NAC012, WRKY13, AT5G08390, MIR397a, MAP65-7, AT1G57570, NIG, AT2G22420,
AT1G12423, AT1G76280, AT4G06700, RPA70B, AT2G33175, AT3G63040, AT1G52200, MYB90, BGLU18, AT2G27540, AT4G18340, EDA2, ARF1, AT2G05765, AT5G52990, MAF3, AT2G43550, TPS1, AT1G19230, CAX4, AT1G67060, AT1G62290, BGLU28, IDD2, AT2G43670,
AT1G48280, AT4G26410, AT1G67000, AT2G36210, AT4G08340, GATA6, AT5G15120, RIC7, B ALPHA, AT3G11690, KNU, AT3G17340, AT5G40130, ACS6, AT4G19440, AT2G18690, MBAC1, AT1G59740, AT3G07540, NCED2, AT1G16180, emb1379, MEF18, AT4G18670, AT3G28170,
Hrd1B, GAD, AT3G11210, NEK2, SRFR1, SYP131, AT1G56030, AT2G35795, AT1G55410, AT1G56020, AT4G15420, AT4G10690, MIR166f, TOM1, AT4G10050, AT5G52140, AT4G15690, AT3G12977, AT1G10385, CYP71A12, AT5G24130, AT2G19920, bZIP44, AT4G17660, VLN2,
AT3G58820, AT5G13845, AT5G44050, AT2G20550, AT4G16630, AT4G24420, AT3G21465, AT2G05590, DA1, MIR399b, TRE1, AT1G59800, HYH, SVB, AT5G22840, AMP1, AT5G06360, BGLU46, MKP1, AT3G01690, AT3G11300, WNK1, AT1G31030, AT3G18560, MYB95,
AT1G65570, AT1G17680, TIC55-II, AT4G27657, PIP1C, CLE21, VEL3, AT1G21380, TXR1, AT3G57400, SPT, AT1G27750, AT5G25045, AT1G20230, AT5G25585, AT2G28090, ACL, TOPP3, ABCB17, YUC10, AT1G31430, AT2G24560, AT4G03120, AT2G23200, AT1G80000,
AT1G47946, THA2, SCRL2, ABCB9, AT3G47380, AT2G20595, UTR3, AT5G28240, AT3G01230, AT1G26880, DCF, HAC2, AT3G08840, AT3G22133, AT1G04280, MIRO1, KRP2, TGA3, HIPP20, TUB5, ACA7, AT1G70270, AT5G06010, AT1G56100, AT1G35920,
AT5G38940, RLK, AT3G44980, AT3G62790, AT3G27809, PDF1.3, RLP56, AT1G07920, AT1G50020, AT3G51440, AT3G43291, BLH5, AT3G51410, PPR596, AT1G29620, AT3G04640, AT5G24210, TET5, AT1G06980, AGL21, SBT3.3, NAM, MYB63, AT3G57950, BGLU33,
AT4G37553, AT2G43690, RGXT2, AT4G31010, AT3G03700, AT3G62988, MYB14, AT1G69828, RALFL6, AT5G46030, AT5G61710, AT1G14120, AT3G09860, CRY3, CER2, ENODL19, AT5G44350, COPT5, AT3G24615, LACS3, PCK2, BIR1, MIR393a, XTH20, CCD7,
AT1G33835, AT3G42190, CYP71A25, AT1G57765, AT3G23645, SCPL51, NGA1, AT1G75210, AT5G63290, AT1G48400, AT2G42320, AT3G43740, NF-YB5, BETA-TIP, PIP2A, AT2G31240, AT5G03837, AT1G17830, AT5G64270, ABCB4, AT3G43352, AT3G46270, AT2G03660, AT5G15040, NIA1,
AT5G40630, AT5G36210, AT5G01335, AT1G28100, AT5G42591, AT1G67750, CYP71B37, AT3G16350, AT4G09630, AT1G76870, CEL5, MIR418, AT2G15045, AT2G35310, UKL4, AT3G02960, AT4G03810, AT3G12830, ALDH11A3, AT4G26710, AT3G19310, HSD2, AT5G15820, AT2G32350, AT2G33710,
AT5G43570, CYP81F4, BBX21, AT1G64190, AT1G10410, AT2G48030, AT3G16190, AT5G22930, LCR32, AT5G41500, QRT2, AT5G48490, AT5G56040, AT4G00890, AT1G63150, GALS3, AT2G16535, PLP1, AT1G75870, DAG1, AT4G24730, AT2G33830, AT5G10340, SMB, AT4G05590,
AT4G15990, AT4G02325, RKL1, DAZ2, YUC5, AT5G43745, AT3G63210, AT5G46200, AT1G66190, AtLEA4-1, AT1G33160, AT3G27480, AT4G31470, AT2G17064, AT1G33680, ARF4, FOLB3, AT1G44608, AT4G06636, MYB48, AT2G04170, AT1G54950, AT3G60450, GASA3, CLT1,
AT3G02270, PAP10, AT5G23890, EXPA10, GAMT1, AT1G51035, AT2G29150, CYP705A24, CP12-1, EXPA14, AT4G33720, GL2, UNE2, RALFL22, SUP, AT2G42310, AT1G19968, EMB2804, AT1G15730, AT3G42478, PUM14, MIR164b, AT2G41130, AT4G11290, GRP7,
GulLO4, AT3G05425, PLA2-GAMMA, AT1G52750, AT5G03600, PAO5, AT1G01630, HIT3, BRIZ1, AT3G28940, AT2G14760, AT2G46420, AT4G23515, AT3G23160, AT3G15970, AT3G28020, AT1G05925, AT5G18460, RALFL4, XIK, DER2.2, AT5G52940, AUR3, GSL11, IRX12,
AT3G46450, CIPK23, AT4G23670, AT2G32240, AT3G23750, AT1G35640, BXL2, AT1G53180, AT2G21560, AT5G41180, ARA7, ARG1, AT5G48270, AT3G28140, LCR, emb1129, AT1G76878, AT4G10930, AT5G20700, AT4G24060, UMAMIT26, EMB2296, FP3, AT4G16380, RH36,
AT5G06790, LigB, AT5G23212, AT5G51340, MYB34, AT3G62270, AT1G01830, AT1G40104, LysoPL2, AT1G47655, BI1, AT5G11610, AT4G16500, AT1G21973, AT4G17940, AT3G24450, AT3G46850, EXL5, AT3G09980, ATCAD4, AT1G54020, SQE6, sks4, AT3G49190, AT1G27100,
AT5G06750, XTH6, GolS7, PLE, PRE5, TRM21, AT1G32460, AT5G57035, AT5G48560, AT3G50550, SAG29, AT4G00940, PUP11, SE, AT2G40530, AT3G12835, SPDS2, CYP735A1, AT2G45670, AT4G12640, AT4G06632, LCR22, AT5G48515, AT5G45880, CYP81D11,
AT5G62130, AOP3, AT3G19500, AT4G27250, AGL15, AT5G40320, OLI2, SCL5, AT1G77750, ILA, AT1G47790, AT2G13900, AT4G17215, HDA2, MYB40, AT4G31136, AT5G28470, AT3G49730, AT3G24518, ABCG42, AT1G67875, ARFA1D, AT2G22160, FIM5, RLP12,
AT1G43020, AT2G23680, AGO1, RHD1, AT3G13370, AT3G47160, Cand7, AT3G15330, AT2G19970, XBAT33, PUM4, AAE17, AT2G37140, SCRL12, JAZ7, PUT5, AT2G40480, AT3G30245, NLM1, PDIL5-3, AT4G14930, AT3G43340, AT5G07800, AT1G78265, AT3G04840,
AT3G14740, AT4G37920, AT1G32780, bHLH093, AT5G54950, AT1G68820, AT5G03480, AT1G55360, AT1G51355, HIP1, AT5G37490, MLS, PMT5, AT5G46910, AT1G62410, LOH2, AT4G28830, DPMS2, AT5G60430, AT1G48430, AT5G33428, AT3G22020, CYP71B4, ZW2, TIC110,
AT3G32047, CYP79B2, AT1G69030, AT2G38090, AT1G61740, NAC095, AT4G11860, AT3G56510, AT4G10630, ULI3, AT2G38970, TAF12, AT1G66650, AT3G45850, PEPR2, ICK6, AT4G31340, AT2G10720, IAGLU, AT3G27970, ACO2, AT4G30760, AT3G29034, ABC4, TDF1,
ZIFL2, PTR3, AT2G17160, AT4G22400, JAG, AT1G17500, VGDH2, CPN10, AT2G36090, AT3G49230, AT1G69610, AT3G44080, AT3G17350, AT5G64790, AT1G27040, PYD4, AT3G03776, AT5G23100, UGT76B1, AT1G09550, AT4G29950, UGD2, AT5G66910, ALDH2B7, AT5G11840,
NAP12, AGL12, AT4G04690, AT2G35590, AT2G16510, AT1G51310, PCB2, AT2G36470, AT5G22210, MBD02, AT1G58122, AT4G24440, AT4G33890, AT3G44630, AT3G20620, MUTE, AT2G45010, DOT5, AT5G05130, LTP12, CKS2, AT1G36390, CP33, AT3G11180, AT1G65190,
TRM27, AT1G43845, AT3G16850, AT4G40050, AT5G40520, ATL3, DAW1, AT3G19515, UGE5, AT1G78170, AT3G12010, LOG2, AT4G22440, PMEI1, RAD51C, SK21, AT5G50460, AT5G02830, AT1G02810, AT5G50150, AT1G32040, AT1G43810, GTG1, FKBP15-1, AT4G30990,
AT4G26450, CDS5, AT3G11680, AT2G18210, MAPKKK14, LCR19, SAM-2, AT5G35688, AT2G23093, AT1G31490, AT1G60995, CYP78A6, AT4G02190, CYP705A13, AT3G56610, AT1G70720, GGR, AT5G15200, AT5G24220, AT1G76580, WIP2, WIP3, MDHAR, EMB3126, AT4G01740,
AT1G61353, AT3G18282, AT5G16520, AT4G00600, AT5G56310, AT4G18425, NDL1, AT3G52440, WAVE2, AT1G33760, PUB23, CLE4, AT3G59845, MEE60, PAL2, NSP4, HB-2, BZO2H3, ATERDJ2B, AT3G06040, LHCA2, FUS6, AT5G67510, AT1G63610, AT1G64107,
SESA4, AT2G20463, AT3G53330, AT3G58193, MEE15, AT5G60760, AT5G08440, AT2G28120, AT1G19310, AT1G78280, RR16, AT2G37585, AT1G13610, RS31, GHS1, AT4G36750, AT3G13525, AT5G42000, AT5G10320, AT4G33467, AT3G29385, CYP706A4, AT4G13215, AGP7, GYRB1,
AT4G26550, AT1G73340, AT1G21200, AT2G46490, AT4G36945, AT2G26970, AT2G20362, AT3G29660, AT2G20250, GLP5, AT3G25290, XTH32, EMB93, AT2G21020, AT4G31880, AT3G09975, AT2G32600, AT1G30820, MYB74, AT5G16230, ROPGEF10, AT1G77600, PSS1, AT5G26810, HSP17.6II,
LSD1, PES1, SSP4, HVA22C, AT2G38695, NTF2A, AT1G31300, AT2G15600, ROD1, AT1G52990, EMB2654, MYB20, SCPL34, NAC076, IBS1, PP2-A13, AT1G30200, SRS, AT3G62650, MIR868, CIPK18, AT5G18360, AT5G03430, AT2G06845, AT5G40070,
FBA8, WAVH1, AT1G22230, AT1G21738, BET10, AT3G07720, CEP3, AT5G01880, AT5G62998, AT5G40595, AT5G22355, AT1G36190, AT4G29920, KUP9, MIR171a, AT4G19620, AGL72, AT5G45320, LOG4, AT2G04910, QWRF2, AT4G28140, MCT2, AT3G15480, AT4G25740,
PAO1, DIS1, SCRL3, AT1G57670, AT3G53402, AT3G52100, AT4G10400, AT5G54930, AT4G18060, AT4G05091, AT2G34040, AT2G20562, AT2G43890, AT5G31412, AT5G54400, AT4G32000, PME61, AT3G06962, AT3G44970, AGD4, RGA1, VTC2, AT1G63130, XRN3, ABCB15,
RPS15AD, PYL5, AT4G04760, TYRDC, AT4G11393, AT4G04957, AT1G35617, MOR1, GLR1.4, AT4G01960, AT2G20050, AT1G80450, ATMND1, AT3G42794, CIPK1, AT2G40570, AT1G21060, HFR1, FPF1, AT4G28480, EXT3, AT3G58080, AT1G47400, WRKY62, AT1G21000,
DCP5-L, ABCG17, HIK, AT3G11673, AT5G20740, AT1G43010, BARS1, AT3G02510, AT1G01640, AT5G48420, AT2G31945, AT2G03565, BGAL17, AT4G02930, UPL2, AT3G09385, AT3G03680, AT4G28290, MUB5, SAHH2, QWRF9, AT5G57070, PEN2, HB34, AT4G35910,
AT3G04250, AT2G28960, MHX, ABIL4, MYB3, SUV2, RIC4, AT3G44960, AT2G30985, AT5G57126, AT5G38130, AT1G17160, AT4G30620, ESP1, AT3G04000, AGD9, AT4G04745, MIR168a, AT3G11280, AT1G18950, AT4G18823, AT1G77992, AT1G35480, ZCF125, AT5G50930,
AT3G02840, AT3G05540, AT4G37030, AT3G20730, AT1G28120, AT3G11490, AT3G48060, GN, AT5G58400, PAP8, AT3G63006, RLP43, AT5G62350, AT3G32310, AT2G04080, AT1G35612, AT5G03130, AT3G49142, AT5G42470, AT4G08395, UMAMIT25, NF-YB12, SOS3, FWA, AT3G60690,
CID9, AT1G07560, GPRI1, AT1G51440, AT5G56075, AT5G63087, AT3G46310, NEDD1, AT1G29179, scpl33, DOG1, AT1G50732, AT1G13160, RDM4, PRR1, AT3G16750, AT1G15860, RPA1A, AT2G40435, CYP77A9, MEE12, HDG4, AT1G07470, PAD4, AT1G57980,
ABCI18, CSTF77, AT3G04854, DOF4.3, PUMP1, AT1G27530, WRKY67, UGT85A1, AT2G24830, AT3G17845, IAA11, OEP37, AT3G50730, AT3G50560, AT5G22070, TTL4, AT1G73770, AT4G02733, AT1G32385, AT2G43140, AT4G18030, AT5G25920, CLE17, HLS1, EDL2,
MAN5, UCP5, GlcNAc1pUT1, AT4G35690, VAMP723, AT1G34160, AT2G15260, AT2G04090, LBO1, AT1G18530, MPK2, AT1G48325, IQD1, AT5G14210, ATO, AT3G56320, AT1G16170, CCP2, AT1G74790, AT3G07170, AT5G12040, AT5G35740, AT1G67430, CLE45, GIS,
AT3G52480, AT5G19095, AT2G35070, GLR1.3, NADK1, LATE, AT4G23030, MIR164a, AT4G27390, AT1G64385, AT2G42300, AT1G17410, MYB68, NUDT8, AT2G05530, AT3G46880, AT2G24650, UCC2, AT3G24100, OSB3, bZIP48, AT1G50920, AT3G29060, AT1G44941, LCR37,
BGLU21, MAP70-4, PSK3, ENODL10, AT1G54320, XRN4, WUS, BBX26, RPS15, ILR3, AT1G43630, AT2G39782, AT5G48310, AT3G15040, AT5G55140, HMGB6, VHA-A1, AT1G60690, MCA1, AT5G48730, AT4G04630, AT1G14225, CYCP4;1, EMB3129, ZW18,
LRP1, AT5G62770, UBC37, UBP20, CHX23, KCS2, AT5G03830, AT1G47300, AT4G22065, AT1G57660, AT1G22320, AT3G62560, AT2G37510, CHX3, AT5G14105, AT3G61090, AT4G16195, AT2G14600, AT5G03140, SWEET8, GIK, AT1G70620, GRF1, AT5G67411, RLP11,
AT4G24880, AT5G63350, AT2G18100, CB5-A, AT2G42030, AT3G58660, AT1G60783, CAF1b, PGR7, NFD1, SAE2, KCS9, AT5G46600, DCP2, ADF9, CIPK4, AT1G41840, AT1G61860, GALK, CAC2, AT2G28780, AT3G17365, RKD2, CYP705A5, AT3G26782,
AT1G21660, AME3, AT2G41930, SHP1, SCAB1, AT3G62630, AT3G19390, AT1G68770, AT5G14350, AT3G54520, AT1G73780, CNGC4, NAC075, FTIP1, AT4G30150, SVR1, AT1G44085, HAP8, DPB, AT3G13600, AT1G70944, AT2G33840, AT5G53920, AT2G40802, AT1G64625,
AT4G29310, AT1G49000, AT5G13970, AT1G14930, HB20, AT3G43820, AT2G22620, AT3G42320, ATG6, HB4, AT1G69190, AT5G51845, EDA24, AT4G29070, PSAE-1, UPL6, AT4G22800, MYB87, NRPB6A, AT5G08360, P1R1, AT4G11450, AT5G26620, ACA10, TBL42,
RABA2D, PDK, AT5G24230, CYP82F1, MEE23, AT3G07840, FRU, AT5G55040, AT4G19750, AT1G34100, RAP2.4, AT5G05030, YY1, CLA1, CES, AT4G05140, BGLU40, LOX4, AT2G15760, UGT88A1, AT5G51730, AT4G22810, WIN1, ING2, AT2G15800,
AT2G03110, AT5G56730, SBT4.13, AT1G61180, AT1G69890, AT1G54980, AT5G49920, AT1G79120, AT3G62730, MYB67, MYB60, SCRM2, AT2G27730, ERF38, AT1G65940, GAMMA CA1, AT4G05475, TRO, AT5G05090, SYP42, YUC4, EIN4, COBL7, ACD11, AT2G19806,
AT4G00270, AT1G14048, AT1G66790, PUM13, CBP60G, AT1G73530, AT1G51670, UPL4, AGL71, AT5G45290, MYB88, AT5G25240, GRP18, AT1G26620, AT5G12460, AT5G07215, AT5G29029, AT3G21805, AT5G42223, AT3G61240, IMPA-8, AT2G30220, MIR390b, AT1G60580, AT4G14730,
AT1G09390, AT1G09660, AT3G45673, AT2G23450, AT3G06220, AT3G07350, ADF2, RRF, TTN7, LSH6, AT5G21090, ANT, AT3G04500, CYN, AT5G04710, AT3G20650, NUDT7, AT2G40316, AT5G40690, RABA6a, AT3G42920, JAR1, AT5G11416, PRB1, SGP2,
AT4G28706, AT5G09770, AT2G30230, DOT1, PSD2, ABCB20, AT3G26265, AT1G70420, CYP706A5, UMAMIT30, LOX3, AT4G35080, AT2G20010, GTG2, GCT, AT3G05727, AT4G31115, AT3G47560, BRG2, AT3G24420, AT3G24250, AT2G27630, AT2G31080, FIP2, STP14,
AT3G60990, AT2G16270, AT5G25615, AT5G03370, AT1G67130, AT2G04220, ZW9, RIE1, SPL12, AT5G02890, AT4G19112, AT2G41178, AT1G22250, AT1G04171, LIS, AT1G27090, AT3G53550, AT1G05370, AT3G22072, DREB26, AT1G24420, AT5G07870, AT1G06990, COB, AT1G57720,
AT4G39345, VAR3, AT3G59068, AT1G28930, AT5G37473, AT5G35356, DUF 10, AT1G11320, AT3G19274, AT3G10240, ADF5, AT3G12180, SWEETIE, CYCT1;4, PYL13, LOV1, AT4G00356, ORP2A, IBR5, AT5G15750, LAC6, AT2G44530, AT3G01085, AT3G12965, AT4G16940,
AT3G57340, KCS16, MYB56, AT1G18850, AGK2, MIR163, AT3G58030, AT2G28230, MYB100, ABCG34, AT3G26240, AT5G17650, AT5G28463, AT5G36960, AT5G25020, SAG13, GulLO5, ZIP6, COPT1, AT2G47670, CRF7, BGLU31, AT1G21320, RA-5, AT1G65810,
AT3G06590, AT5G45690, AT3G25720, AT5G63190, AT2G21235, IQD12, AT2G44780, LCR35, AT1G51810, AT2G19010, KAPP, GRP14, AT3G29040, PRMT4A, AT3G19250, PRXIIF, AT3G11600, AT4G12423, AT4G14720, AT3G30570, TIF3B1, AT5G54970, AT5G11870, CAMS1, AT3G56220,
SDN3, RGL1, AT5G49370, AT1G56060, CLPP5, AT2G41730, CSLG1, RLP51, SARK, CRK42, AT4G36770, AT5G03545, AT4G21890, AT1G32880, AT2G42190, FAR8, SOT16, FLP, AT3G52510, TIR1, AT4G37080, FAD3, AT5G43405, AT3G61898, AT5G57670,
AT4G09890, AT5G22310, AT4G18380, BAG1, AT2G38304, AT3G18250, AT1G80890, LCR33, AT2G40081, MIOX4, AT5G44418, AT1G18170, AT2G25312, SUT4, KEA1, LCR51, AT1G28306, AT4G04313, HB6, MIPS1, SSL1, AT5G02760, AT5G46100, AT2G28671, AT1G18700,
ADS1, MOS7, AT4G01515, AT2G17710, AT1G21020, ATK4, AT1G77932, AT3G15980, AT5G26800, AT4G18330, AT3G01472, AT3G05220, BES1, MYB98, DEG2, MYB7, CPSF160, AT5G49000, P40, AT3G59890, HGL1, XTH18, FLA1, CYB-1, U1.5,
TAF2, AT4G03816, TBL23, AT3G23540, AT4G20450, EGL3, P1R3, NdhS, AT3G02340, AT2G12680, AT2G22482, AT1G20100, TBL7, HEMD, PLP4, bZIP19, BEN1, AT4G17453, UNE7, EXPA16, AT3G10595, AT1G67780, AT5G49210, SEC8, AT4G14342,
AT3G45020, AT3G01260, AT2G24550, AT5G25290, UMAMIT39-psi, AT5G06480, SWAP70, AT1G50670, AT3G45935, LCBK1, AT5G66370, AT1G66440, AT1G50590, AT1G18820, NSF, AT2G32020, AT5G64110, AT5G24735, AT3G06830, AT3G22810, AT3G13980, AT3G28855, AT1G43600, APL, AT2G42140,
AT3G22160, PGA4, PCK1, AT3G10790, AT5G38760, AT1G75290, RBE, CSLE1, AT4G30993, AT3G53400, RAP2.6, QUA3, AT1G70340, AT5G42677, EDA40, AT3G44370, AT1G21525, AT2G07704, AT2G02290, AT1G48070, MYB49, AT5G41630, ZIP12, MPK17, AT3G21300,
LCR81, AT1G23201, AT4G23470, AT5G56960, LSU3, AT5G48960, THO1, AT1G01320, AT5G06700, AT3G62450, LFY, NRT2:1, AT2G28790, KAC2, AT3G54290, AT2G03320, AT4G09760, AT1G04720, WRKY53, AT5G10770, AT2G07550, ABCG31, AT2G43660, RALFL15, PRS,
XK-2, AT1G69130, AT5G55896, AT2G10256, AT3G10910, THH1, AT3G56500, AT4G12432, AT4G03220, AT5G10130, AT1G66490, AT2G37400, CKX7, LACS4, AT1G69080, ABCG27, AT5G37960, AT3G61340, AT2G20710, VHA-A2, UMAMIT29, AT3G17230, NAC090, AT2G01440, AT1G28160,
AP19, AT3G54830, AT1G76210, AT1G03220, DOF4.7, AT1G75880, AT4G25845, AT5G45500, MSRB9, AT5G55125, AT1G71200, AT3G50695, AT3G20990, CIPK3, AT1G77880, CDC48, AT4G35670, AT4G22370, FBH4, AT1G54530, APRL6, DMR6, AT1G49938, AT1G05660, CML11,
AT5G14560, AST91, LSP1, AT3G20030, GATL7, ACD5, AT2G38370, ATCTH, AT1G11340, AT1G70550, AT1G02300, ABCB19, MIR394a, AT1G22885, AT1G72160, MLO8, AT1G70640, AT1G26730, ML2, NAC084, AT5G38780, AT3G26730, AK-HSDH II, AT4G26980, AT1G16360,
CYP708A2, AT5G53480, AT3G56310, AT5G51280, MEE50, AT4G15080, AT1G42699, AT1G25886, AT1G66852, PEN3, AT2G32730, AT5G41130, RBX1, ZCF37, AT1G65032, AT1G50340, HSFA1E, AT1G32375, AT3G10260, AT3G28990, CHR34, AT2G36255, AT4G21950, MAKR6, MES11,
AT4G22560, AT1G52610, HAF2, PP2-A14, KICP-02, BAS, AT1G20040, AT3G28480, AT5G66580, AT5G37900, AT5G10530, RTFL2, AT1G51130, AT4G33040, TPPE, BSL1, AT1G43030, MYB89, AT1G50650, ARGAH2, AT2G34010, AT1G52191, AT1G27020, AT4G08039, AT4G36600,
TLP10, AT5G03120, AT1G19490, AT2G28625, EMB976, AT1G53200, AT4G09810, NTMC2T5.2, JAL22, NAC025, RABA4a, AT4G13996, GSTU8, AT4G13710, MUR3, AT3G44780, AT5G36200, ROPGEF9, AT1G69470, AT1G76940, MUR4, MYB2, HB31, AT4G22580, AT4G02820,
AT3G57580, AT2G24870, AGO9, AT4G22940, AT2G46360, PAI2, AT2G38520, AT1G32290, CYP71A16, AT4G05592, TTG1, AT4G08330, AT5G60720, AT5G61490, LOB, AT4G34840, Cand3, FAR1, AT3G12012, PUM5, AT5G47455, XTH31, AT3G04903, AT4G08190, AT3G01345,
AT2G21500, AT4G11876, AT5G38790, AT3G06570, OPS, AT1G19210, AT5G53820, AT5G16030, AT2G44140, AT1G30016, AT1G34350, AT3G09960, AT5G54130, AT4G13030, AT1G75420, XYP2, AT1G79570, AFP2, ABCG39, AT1G76405, AT1G20300, AT1G62480, AT1G04890, AT2G23060, NAGK,
DGL1, AT1G02360, AT5G23510, AT3G27640, AT1G64035, AT5G24880, AT5G25820, AT1G05280, AT3G44713, AT1G48750, AT1G31355, LCR23, AT4G14145, AT4G18530, AT4G17900, AT1G47820, AT5G07360, HAT9, AT1G48640, AT1G06149, AT4G36105, AT4G29970, ASL9, AT1G68810, AT1G72420,
IP5PII, ACI1, CLPB4, NPR3, bZIP42, AT5G53770, AT3G13205, AT5G65380, AMK2, AT5G51310, AT4G07810, AT3G16060, AT2G38680, AT1G68250, AFP3, AT1G30580, AT1G33290, AT1G65541, AT5G59460, GRP5, AT3G09720, AT3G56408, ALY1, CPK1, cwINV6,
PCL1, TCP15, IWS1, AT1G13448, AT4G21620, AT1G63570, BCDH BETA1, AT3G18460, AGP5, AT5G01290, AAE11, MIR166g, BGAL5, AT5G11420, AT3G56060, AT3G10760, AT1G37037, AT3G46700, AT4G35880, PRA1.B3, AT2G20380, EXLA1, AT2G16980, AT5G44220, RKD3,
AT2G47550, AT1G24735, AT1G32360, AT3G43180, GTA2, VLN4, OBP4, AT3G48420, AT5G55660, AT5G28210, AT5G42500, AT2G47250, AT4G04070, MYB23, AT2G27650, MEE16, PMT1, AT1G74830, PPa1, DHNAT2, MIOX5, AT5G23250, AT3G46930, AT5G40981, AT3G22937,
AT5G44630, A/N-InvD, AT3G56760, AT4G15545, AT5G52130, PAM68, CIP111, XCT, AT4G21745, AT1G65240, PHT3;1, ENT6, TCP12, AT5G38320, AT2G04770, AT1G42700, AT1G47900, AT3G23040, AT2G36340, AT5G59330, ATPMEPCRD, AT2G32520, LON3, AT1G35560, AT2G22955,
ROPGEF14, AT5G14090, AT1G36925, CLE41, AT3G29830, AT1G72141, WRKY72, AT5G58410, AT2G05640, AT5G38180, AT2G32315, AT4G16980, UBC27, MYB42, AT1G50120, ROP9, AT2G24440, AT3G31365, STY46, AT2G14390, AT5G66960, AT4G06676, AT1G69480, AT4G16510, TPS8,
CXIP2, AT1G27700, AT3G32040, AT4G17440, AT3G19010, AT3G19508, AT2G41610, TIP4;1, AT1G19830, SNX1, AT2G31018, WRKY51, HB-7, AT3G14520, AT5G58640, AT3G59415, EPC1, AT5G18362, UTR1, CRTISO, NAC016, AT3G28956, AGL83, AT1G78020, HB18,
PUM18, AT3G50674, AT4G16140, AT2G38380, AT1G08440, AT4G20820, AT3G33058, PSK2, AT2G36180, AT2G25390, TOPP1, AT5G17630, ABCG32, AT5G39430, ABR1, CHX17, COL5, AT5G24180, AT1G78095, AT5G41300, AT5G54630, AT4G01703, PMD2, BRU6, AT5G39580,
BGLU32, AT1G61750, AT3G30335, AT4G09425, AT4G01730, AT1G62760, ESL1, AT1G62240, LHCA4, BRC1, AT1G30170, RAP2.9, AT4G38040, AT5G37540, SOBIR1, CEJ1, AT3G53740, AT2G21230, SDE3, AT4G34790, KAS III, AT1G23100, AT1G58320, ERD5, AT5G45840,
SOB5, SRPK4, AT5G25420, LRE, AT3G27473, AT1G56415, MEE29, AT4G14250, MYB112, AT3G57210, RAP2.7, AT1G47740, AT5G28253, AT5G63170, AT1G35610, AT2G07530, MYB84, CSTF64, AT5G60710, AT1G75580, MIR414, AT4G01490, MIR156g, AT5G08180, AT2G20590,
AT5G14690, AT3G52920, AT3G16560, UMAMIT20, ROPGEF8, AT5G19900, AT5G40900, TGA1, AT4G34332, AT4G14600, AT5G61412, AT1G28260, AT4G28775, AT3G11060, AT1G68260, EMB3123, AT1G33450, AT3G21670, PGSIP1, LBD27, AT2G36680, AT5G01710, AT2G05430, AT5G22860, TRM28

Transcription factor: CRC (AT1G69180)
